Organism: Mus musculus
Source: miEAA, miRBase Seed family mature

microRNAs (1):
mmu-miR-6983-5p

microRNA set: UGGAAGG
